# 2-Phenylethanol glucuronide

Organism: Homo sapiens
Source: Harmonizome dataset HMDB Metabolites of Enzymes
Set type: metabolite
Association: protein-metabolite associations by manual literature curation
Measurement: association by literature curation

Genes (18):
- UGT2B15 (UDP glucuronosyltransferase family 2 member B15)
- UGT2A1 (UDP glucuronosyltransferase family 2 member A1 complex locus)
- UGT2B7 (UDP glucuronosyltransferase family 2 member B7)
- UGT1A6 (UDP glucuronosyltransferase family 1 member A6)
- UGT2B4 (UDP glucuronosyltransferase family 2 member B4)
- UGT2A3 (UDP glucuronosyltransferase family 2 member A3)
- UGT1A1 (UDP glucuronosyltransferase family 1 member A1)
- UGT2B11 (UDP glucuronosyltransferase family 2 member B11)
- UGT1A5 (UDP glucuronosyltransferase family 1 member A5)
- UGT1A8 (UDP glucuronosyltransferase family 1 member A8)
- GUSB (glucuronidase beta)
- UGT1A4 (UDP glucuronosyltransferase family 1 member A4)
- UGT1A3 (UDP glucuronosyltransferase family 1 member A3)
- UGT1A10 (UDP glucuronosyltransferase family 1 member A10)
- UGT1A9 (UDP glucuronosyltransferase family 1 member A9)
- UGT2B17 (UDP glucuronosyltransferase family 2 member B17)
- UGT1A7 (UDP glucuronosyltransferase family 1 member A7)
- UGT2B28 (UDP glucuronosyltransferase family 2 member B28)

Link: http://www.hmdb.ca/metabolites/HMDB10350
